Rhinovirus infection_Nose_GSE11348
Homo sapiens, Harmonizome dataset GEO Signatures of Differentially Expressed Genes for Diseases

Study: GSE11348
Link: http://www.ncbi.nlm.nih.gov/geo/query/acc.cgi?acc=GSE11348
Set type: disease perturbation
Association: gene-disease associations by differential expression of gene following disease perturbation
Measurement: gene expression by microarray

Increased expression (300):
RBBP8, LARP4B, VTI1B, MAP3K7, SNX13, TMBIM4, TLE4, SMAD3, SEC11A, PRDX3, PSMF1, MRPL14, PRPF40A, DIABLO, WAC, TMEM147, MRPL32, POLR2H, C1GALT1, WDR48, ATP6V0E1, SH3BP5, SUCLA2, ARL6IP5, EMC7,
GLYR1, NFATC3, GNPTAB, VMA12, SPOP, GHITM, RBPJ, PRR13, LGALS8, STX16, CALCOCO2, TMEM50B, PSMG2, TIMM8B, UBE2Q1, LACC1, UAP1, ATP6V1G1, SNX1, USP40, GLB1, CELF1, DEDD, JAGN1, SULT1A2,
ELOB, ESYT2, ATP6V1F, USP42, OGT, FBXO7, CCNG1, SLC18B1, SPOUT1, HDHD2, ZNF697, ASNSD1, COX7CP1, ATG5, COX7A2, TMBIM6, LTAP1, RBM47, MAN2C1, ASB7, ARF5, CDC5L, UBE2A, GSTZ1, STARD3,
USP4, OTUD5, PIGO, PSMA1, LIMA1, TMEM70, RPL5, SREK1IP1, GNG12, SIPA1L1, TMEM60, PEX11B, SLC25A13, PKP4, MRPL58, TRIM41, ECHS1, ZFAND3, RPA1, METTL4, PTGR1, GSPT1, COX6C, BBX, HIVEP1,
BRMS1, SZT2, AHCYL1, MGST2, CIRSR, PIGCP1, MAP1LC3B, PAFAH1B1, TCN2, BMPR1A, CLTA, KDM5B, KEAP1, HLA-F, NPTN, SOS1, ARF3, SUPT16H, CYB561D2, NDUFA6, SF3B5, CRADD, PHF5A, ANKDD1A, PSMA2,
RPL36AL, SMIM26, EFR3A, MARCHF5, COX6A1, BRK1, SPATA2, RNASEK, TM7SF3, RMP64, DAZAP2, GMPR2, CARD19, TMX2, NDE1, SAMD4B, ECPAS, RRAS2, ATXN10, HINT1, TBK1, SLC35B2, RNF146, OSBPL2, BCL7B,
TGOLN2, RPL37A, MTMR1, TK2, NOTCH2, COPS3, TMEM183A, CXADR, ZNF169, GSTM3, FIS1, VAMP3, ZNF281, PI4KB, VPS11, LRBA, TRAPPC10, PTP4A2, TMEM179B, SH3BGRL, RHOC, KBTBD2, BABAM2, CDADC1, NFE2L1,
CDKN2AIP, EPS8L3, MTUS1, MOB1A, LIPH, VPS72, ARHGAP21, PTS, ILRUN, UBE2N, ADIPOR2, SAR1B, BORA, NEU1, LOC100652770, PIK3CB, YEATS2, EIF2B2, ATOSA, MBD4, KLHL18, ZNHIT3, RAI14, MAD2L1BP, YTHDF3,
ELOF1, SPPL2A, EEIG2, ADPGK, UBR1, STAU1, MOB2, ELP5, RNF10, PPP1R15B, SCAMP2, SBF2-AS1, EMC3, CLASP1, ZKSCAN5, MLLT6, PSMB5, BRD9, PCGF1, NPC2, ADSL, ACADVL, TRIM44, HDAC3, USP28,
SHC1, SETDB1, MAX, PRKCD, PLEKHM2, ALPK1, SENP3, MRPL49, E2F6, SNX3, GPS2, APTX, CUL1, HSBP1, GTF3C4, NMNAT3, RPS6KB1, SNRPB, ARHGAP44, IL1RAPL2, SF3B4, ANKRD49, MAGI3, TBC1D20, AP3B1,
MECOM, GABARAPL2, CNBP, SLC71A3P, NOB1, PITPNA, B3GALT6, STX12, ARPC3, COX17, LSM4, GOLGA7, EDEM2, EHF, BCL2L12, HADHA, WDR1, DOLPP1, METTL9, GPX2, PSMA6, MYNN, KAT2B, MLX, VAMP8,
VRK2, BMP4, DCAF5, HEXA, SNX2, GTF2F1, PCSK6, STAM2, VAMP4, UGP2, SUCLG2, SLC25A26, CCDC77, SNRPF, DARS1, COASY, CPT1A, DET1, TANK, TTC13, FAU, BTBD9, PEX16, CTDSP2, VANGL1

Decreased expression (300):
NRDC, PPP2R5E, SLC4A1AP, MRPS10, TMCC1, SLC39A6, CYFIP1, LSM14A, QRSL1, FUCA2, ANKS1A, CDK11A, ZMYND8, KRT18, ZBTB9, PIP4P1, CERT1, ZNF57, SCAMP1, TBC1D25, FARSA, ACBD3, PRKCI, CHAMP1, SRP54,
CTNNB1, HNRNPL, ZNF253, HNRNPA0, HPS4, PPP1R13B, SLC2A10, NOP56, IARS2, ZBTB38, HNRNPA3, ZNF136, COMT, CSTF2T, UBQLN4, MRPL43, THUMPD3, RSRC2, SLC7A6OS, SLC35E1, CDC37L1, WIPF2, FRG1, KIAA0513, KRIT1,
RLIM, TRIM45, SSR1, QTMAN, AHCY, SEC31A, PAOX, ECH1, IFFO2, UFM1, FBXL12, ATL3, ATG7, BCAS2, NSUN2, ELF2, SLC20A2, USO1, TSPAN13, HMBOX1, NSMCE3, SEC16A, MPHOSPH8, ZNF12, MRPS30,
PSMD9, TYW5, NME6, GOLGA2, TMF1, PPWD1, NTMT1, USP39, CPSF1, VCF1, IWS1, TOX4, HOMER1, PRPSAP2, NAPG, DNMT1, PRR22, MICOS13, GAS2L1, CALU, TSG101, PUS7, EEF1A1, EIF3G, DCP1B,
YTHDF2, AP3M1, SLC30A5, DEDD2, LSM6, TMTC2, METTL1, NECTIN4, KIFC2, BPIFB1, MGC27345, SNAP23, BPTF, SFXN4, ZNF678, ZNF207, CHTF18, WWC1, PMS1, SURF6, SAV1, RASSF6, CREB3L4, SRRM1, SCNM1,
GABPB2, SPG21, BAG6, DHRS3, CEP68, FAM114A1, ZKSCAN1, SEC63, TRMT6, GAB1, MTX2, IGF1R, ALYREF, FAAH, MCRS1, MFSD1, RTL6, NSD3, FTSJ1, ZNF548, DYNC1H1, BLCAP, CHD1L, MRPL34, AATF,
MAPKAPK3, DDX19A, PPIE, NUBP1, BTBD7, SAT2, FASTKD5, ENOX2, SMU1, NAT10, RPRD2, ANXA5, DDX56, DIS3L, PJA2, ZFP62, GNAS, TKFC, GNB1, MRPS22, HNRNPR, SERTAD3, BEND3, CCDC12, ZNF625,
USP24, ZNF561, PEPD, SH3D19, GRPEL1, NOL3, SCRN3, CXXC1, GSTO2, VBP1, PGAP4, TXNL1, FEM1A, WDR74, CCDC92, STAM, PKD2, CLPX, AKT1S1, SEC13, ARID1B, SLC37A3, DHX8, RALY, ALDH18A1,
CITED2, TOP2B, DCUN1D1, CHMP6, ZDHHC7, SLC25A44, C19orf18, PGRMC2, NCOA2, C6orf132, LAMTOR3, GNB2, PDPK1, PWP2, ZNF337, STAG3L1, NME1, ZRANB2, NDUFS8, SRSF3, ALKBH6, CS, AIMP2, SCARB1, SAMD14,
SEPTIN11, HBS1L, SRR, ZNRF3, SLC61A1, PGAP3, GP1BA, DSN1, MRPL35, TCF3, ACTL10, PICK1, GLI3, CEP63, RTL10, MAB21L4, LPP-AS2, TRAPPC8, PRRC1, KHDC4, ICA1, SNRPN, PLD2, GTPBP6, UGGT1,
GPATCH8, RAB1A, CRYBG3, SLC45A4, PRSS54, TOMM70, ORC2, TRIM39, ZNF862, C6orf120, PELP1, SUPT5H, PLPP2, TM2D3, B3GALT4, THRB, ETF1, ILKAP, WDR12, UBAP2, ARHGEF18, SPTY2D1, ITPRIPL2, CARM1, MAP4K5,
SHQ1, GBE1, TMEM44, CDK12, PNPLA6, ZNF764, ZNF747, CLPTM1L, PDHA1, GOLPH3L, CHPF, MRPL37, PWP1, UTP18, LARS1, NUDT9, EHMT1, PIH1D1, FAM114A2, MRM2, FRAT2, DNAJC14, SRP72, HUS1, EIF3I
